Organism: Homo sapiens
Source: miEAA, GO Annotations indirect mature

microRNAs (58):
- hsa-miR-4725-5p
- hsa-miR-6809-3p
- hsa-miR-4732-5p
- hsa-miR-6817-3p
- hsa-miR-5196-3p
- hsa-miR-6808-3p
- hsa-miR-504-5p
- hsa-miR-502-5p
- hsa-miR-4793-5p
- hsa-miR-124-3p
- hsa-miR-6791-5p
- hsa-miR-6730-3p
- hsa-miR-6852-5p
- hsa-miR-146a-3p
- hsa-miR-4667-3p
- hsa-miR-6749-3p
- hsa-miR-618
- hsa-miR-3674
- hsa-miR-4524a-3p
- hsa-miR-1915-5p
- hsa-miR-7110-3p
- hsa-miR-4786-3p
- hsa-miR-6873-3p
- hsa-miR-4753-3p
- hsa-miR-7973
- hsa-miR-6832-5p
- hsa-miR-6870-3p
- hsa-miR-301a-5p
- hsa-miR-1470
- hsa-miR-4768-5p
- hsa-miR-670-3p
- hsa-miR-4653-5p
- hsa-miR-6833-3p
- hsa-miR-3191-5p
- hsa-miR-1-3p
- hsa-miR-4524b-3p
- hsa-miR-942-5p
- hsa-miR-1238-3p
- hsa-miR-486-3p
- hsa-miR-6719-3p
- hsa-miR-4469
- hsa-miR-130b-5p
- hsa-miR-24-3p
- hsa-miR-3660
- hsa-miR-129-5p
- hsa-miR-4526
- hsa-miR-660-3p
- hsa-miR-5088-3p
- hsa-miR-4252
- hsa-miR-153-5p
- hsa-miR-4292
- hsa-miR-3921
- hsa-miR-6841-3p
- hsa-miR-301b-5p
- hsa-miR-486-5p
- hsa-miR-4685-3p
- hsa-miR-1182
- hsa-miR-4287

microRNA set: protein de-ADP-ribosylation (GO:0051725)
